(S)-Hexbutinol
Homo sapiens, Probes & Drugs

Targets (5):
- CHRM1 (cholinergic receptor muscarinic 1): biochemical pActivity 7.58
- CHRM2 (cholinergic receptor muscarinic 2): biochemical pActivity 7.41
- CHRM3 (cholinergic receptor muscarinic 3): biochemical pActivity 8.0
- CHRM4 (cholinergic receptor muscarinic 4): biochemical pActivity 8.12
- CHRM5 (cholinergic receptor muscarinic 5): biochemical pActivity 7.69
